nemaline myopathy 5A
Mus musculus, Rat Genome Database disease ontology annotations

A nemaline myopathy that has material basis in autosomal recessive inheritance of a homozygous mutation in the TNNT1 gene on chromosome 19q13, with infantile onset.

Identifier: DOID:0110936
Synonyms: Amish nemaline myopathy; ANM; NEM5; nemaline myopathy 5, Amish type; nemaline myopathy, Amish type; nemaline myopathy, caused by mutation in the troponin t1 gene
Parent terms: is a autosomal recessive disease; is a nemaline myopathy 5
Evidence codes: IAGP association of genotype and phenotype; ISO sequence orthology

Genes annotated directly (2):
- Tnnt1 (troponin T1, skeletal, slow): IAGP from MouseDO; ISO from CTD; ISO from OMIM; 3 more
- Mvk (mevalonate kinase): ISO from ClinVar PMID:16835861
